Organism: Homo sapiens
Source: Harmonizome dataset CCLE Cell Line Gene CNV Profiles
Set type: cell line
Association: gene-cell line associations by copy number variation of gene across cell lines
Measurement: copy number variation by microarray

High copy number (23):
PDE6B, UGT2B17, NUTM2D, LRRIQ3, RPA4, LOC439994, TENT5B, TRNP1, TLL1, INO80, DLL4, RHOV, VPS18, CHAC1, KANK1, SPINT1, SH3PXD2A, DIAPH2, GPR31, ADGRE5, VCL, AP3M1, TCP10L2

Low copy number (58):
UQCRBP1 ZNF185 UBQLN2 MEOX1 STAU2 LRMDA SLC30A7 PTGFR VEZT LRRC37A4P KCNS2 SPIN3 LRRN2 STK17A PKD1P1 FGD6 TRPC4 RADIL PAPOLB AP5Z1 MIR4656 LARS2 ACTR1B TMEM132D ADAMTS9-AS2
MBD2 ZNF664-RFLNA GNA12 MMD2 C2orf92 MYO10 FOXK1 PID1 DSCAML1 CKMT1A NOMO3 NBDY STK3 SFMBT1 CARD11 DLGAP1 PIGN EPSTI1 MIR4503 USP25 NBAS LNPEP IL1RAPL2 USP38 NOXA1
NSMF ENTPD8 PNPLA7 LIMCH1 CACNA1B GALK2 CHIAP2 FAM227B

Gene list: MFE319
